Organism: Mus musculus
Source: miEAA, GO Annotations indirect mature

microRNAs (105):
- mmu-miR-212-3p
- mmu-miR-19b-3p
- mmu-miR-3082-5p
- mmu-miR-328-3p
- mmu-miR-495-3p
- mmu-miR-466e-5p
- mmu-miR-686
- mmu-miR-23a-3p
- mmu-miR-340-5p
- mmu-miR-665-3p
- mmu-miR-195a-5p
- mmu-miR-124-3p
- mmu-miR-804
- mmu-miR-324-3p
- mmu-miR-16-5p
- mmu-miR-150-5p
- mmu-miR-290a-5p
- mmu-miR-497a-5p
- mmu-miR-27a-3p
- mmu-miR-687
- mmu-miR-5127
- mmu-miR-335-5p
- mmu-miR-451a
- mmu-miR-139-5p
- mmu-miR-668-3p
- mmu-miR-1981-5p
- mmu-miR-339-5p
- mmu-miR-138-5p
- mmu-miR-1955-5p
- mmu-miR-329-3p
- mmu-miR-302b-3p
- mmu-miR-546
- mmu-miR-466k
- mmu-miR-1195
- mmu-let-7b-5p
- mmu-miR-5134-5p
- mmu-miR-5135
- mmu-miR-3110-5p
- mmu-miR-429-3p
- mmu-miR-26a-5p
- mmu-miR-34a-5p
- mmu-miR-876-5p
- mmu-miR-484
- mmu-miR-1192
- mmu-miR-15a-5p
- mmu-miR-10b-5p
- mmu-let-7c-5p
- mmu-miR-544-3p
- mmu-miR-503-5p
- mmu-miR-291b-3p
- mmu-miR-378a-3p
- mmu-miR-466q
- mmu-miR-5125
- mmu-miR-302a-3p
- mmu-miR-3059-5p
- mmu-miR-362-3p
- mmu-miR-210-3p
- mmu-miR-3105-3p
- mmu-miR-1971
- mmu-miR-122-5p
- mmu-miR-24-3p
- mmu-miR-21a-5p
- mmu-miR-466a-5p
- mmu-miR-144-3p
- mmu-miR-706
- mmu-miR-466l-5p
- mmu-miR-204-5p
- mmu-miR-3470b
- mmu-miR-29b-3p
- mmu-miR-3065-5p
- mmu-miR-3089-5p
- mmu-miR-425-5p
- mmu-miR-129-5p
- mmu-miR-875-5p
- mmu-miR-669f-3p
- mmu-miR-1946a
- mmu-miR-132-3p
- mmu-miR-292a-5p
- mmu-miR-291a-3p
- mmu-miR-3087-3p
- mmu-miR-1199-5p
- mmu-miR-709
- mmu-miR-3113-5p
- mmu-miR-449a-5p
- mmu-miR-105
- mmu-miR-1904
- mmu-miR-125b-5p
- mmu-miR-759
- mmu-miR-467a-5p
- mmu-miR-466d-5p
- mmu-miR-101b-3p
- mmu-miR-294-3p
- mmu-miR-10a-5p
- mmu-miR-350-3p
- mmu-miR-1187
- mmu-miR-713
- mmu-miR-3069-5p
- mmu-miR-181a-5p
- mmu-miR-3473c
- mmu-miR-3098-3p
- mmu-miR-466i-5p
- mmu-miR-302d-3p
- mmu-miR-298-5p
- mmu-miR-295-3p
- mmu-miR-466p-5p

microRNA set: response to gamma radiation (GO:0010332)
